Mouse 286 CA1
Mus musculus, Enrichr library Allen Brain Atlas 10x scRNA 2021

Set type: marker genes of a cell type
Resource: https://portal.brain-map.org/

Up-regulated or higher (48):
Akap8l, Arhgap12, Arhgef25, Asap2, Bcr, Brd9, Cdc40, Cdk11b, Crem, Cyfip1, Dtnbp1, Fam220a, Fndc4, Garem1, Gm10754, Gm44151, Gm48678, Gpt2, Gtpbp2, Hectd2, Kat6b, Kcna4, Leng8, Lrig2, Lsm8,
Mindy3, Nop53, Nr4a3, Nudt9, Pabpc1, Plekhg5, Plpp6, Pole4, Ppp4r4, Prmt2, Rab11fip3, Rasl11b, Rnf128, Rpl36al, Runx2, Sertm1, Sh3bp5, Sipa1l3, Snrnp40, Susd6, Tbc1d1, Zfp260, Zfp91

Down-regulated or lower (9):
- Dlc1 (deleted in liver cancer 1)
- Dnm3 (dynamin 3)
- Foxn3 (forkhead box N3)
- Hecw1 (HECT, C2 and WW domain containing E3 ubiquitin protein ligase 1)
- Mctp1 (multiple C2 domains, transmembrane 1)
- Ncald (neurocalcin delta)
- Rgs17 (regulator of G-protein signaling 17)
- Rora (RAR-related orphan receptor alpha)
- Syngr1 (synaptogyrin 1)
